Phenotype: abnormal enteric ganglia morphology
Species: Rattus norvegicus
Database: Rat Genome Database, Mammalian Phenotype annotations
Description: any structural anomaly or deformity of the groups of nerve cell bodies associated with the enteric neurons
Identifier: MP:0001045
Parent terms: is a abnormal enteric nervous system morphology

Genes whose perturbation gives this phenotype (1):
- Ednrb (endothelin receptor type B): PMID:9739043; PMID:8570650
